microRNA set: GO0045916 negative regulation of complement activation
Species: Mus musculus
Database: miEAA, miRWalk GO mature

microRNAs (1):
mmu-miR-124-3p
